Transcription factor: EGR1 (early growth response 1)
Species: Homo sapiens
Database: ChEA3 tissue library, urinary
Content: genes co-expressed with the factor in samples of this tissue

Co-expressed genes (300):
FOS, JUN, EGR2, IER2, ZFP36, FOSB, JUNB, JUND, ATF3, BTG2, SLC25A25, NR4A1, CSRNP1, DUSP1, SOCS3, ZFP36L1, PPP1R15A, NR2F2, MIDN, MCL1, ARC, MBD6, SRF, RNF44, HES1,
CPAMD8, ELFN1, KLF4, KDM6B, TOB2, NR2F1, IRF2BPL, PCDHGA2, SMAD7, ZNF467, ZNF362, NR4A3, IKZF4, RARA, TRIB1, HOXC10, GNAS, KLF10, HOXB8, ZNF423, ERF, PKDCC, RHOB, CBFA2T3, SSBP3,
CEBPD, CITED2, JDP2, AMOTL2, PER1, ZFP36L2, GADD45B, PHF1, NUAK2, TSHZ1, CUX1, RTL5, BOC, PCIF1, RAB11B, PHF2, NR4A2, HOXA3, ATN1, PAX2, NTRK2, DCC, APBB3, DVL3, CXXC5,
DLL1, ID4, HOXD4, MEF2D, KLF6, ZMIZ1, CBX4, TSC22D1, RSPO1, C1QTNF3, MEIS2, ZNF618, FBXL7, OTUD1, BAHCC1, SF1, SMO, MVB12B, RP11-834C11.12, FBN3, DTX3, SHISA3, PNRC1, LRCH4, DCHS1,
FAM193B, SYNGAP1, ID3, IER5L, CRTC1, SERTAD3, SPSB3, OBSL1, GAL3ST3, FHIP1B, RP11-40A7.2, PRDM11, CNTFR, SALL1, HDAC5, SIX5, EFS, LTBP3, WASF3, TRIL, KB-1269D1.8, LRRC30, TMEM94, TSPOAP1, NXF1,
SMARCD3, GDNF, BMPER, TMEM8B, COL26A1, ADAMTS7, MIDEAS, AUTS2, ARHGEF17, NPR2, ADGRA2, CALCA, TNRC6C, FOXC2, THRA, IRX1, CAPN6, TRABD2B, NFATC4, GRIK5, TOB1, ADAMTS10, NEO1, NAB2, FGFR2,
LRRC24, TAMALIN, PLEKHG2, LATS2, SLC22A17, PRPF40B, KLHDC2, PTPRN2, NCOA7, FRMD4A, HOXD11, SRSF5, KLF2, ID2, FIZ1, RERE, TFAP2B, PTP4A3, RFX1, ITM2C, INTS15, HIC1, SOSTDC1, CLIP3, MAP1LC3A,
TSC22D2, IRF2BP2, CCN1, TNS2, MPO, SIDT2, CREBBP, PRDX3P3, KDM2B, GLIS2, SETBP1, SLIT1, HOXC4, ZBTB46, IL11RA, HOXA5, AC009336.19, PLEKHA6, ZNF384, BRD1, TRAF4, ANO8, AHDC1, AC138969.4, CD248,
RGL1, DTX1, ID1, BCL7A, OLR1, BACE1, FZD1, VEZF1, BTG1, ABCA2, ITGA8, CCDC88C, PCDHB7, VAMP2, KLHL14, ZFAND3, INPPL1, YPEL3, ZNF821, PCDHGC3, MATCAP1, TSPYL4, BRPF3, RCBTB2, EBF1,
OLFML1, FBXO33, VASN, RGL2, DLG4, TRIM8, CIC, EMID1, ADAMTS15, FAM171A1, ZNF513, ULK1, PCDHB5, DACT2, EYA1, CACHD1, MEIS1, DCHS2, MXD4, EVL, HOXD10, SLC4A3, UNCX, DNMT3A, FBRSL1,
PCDH15, PLEKHG4B, PIM1, FOXP4, CTDSP1, SYVN1, PPP1R1A, NCAM1, TMEM178A, SEMA6C, CASR, USF2, GFRA2, LDB1, DDAH2, ATP1B2, GPC3, DPP6, EBF4, PIANP, ARID1A, CNTN5, CCN2, MLLT1, GAS1,
TEAD2, SPTB, CD83, TSC2, HOXD9, NPEPL1, DAB2IP, GLI1, ATXN7L2, AC108448.2, NFYC, NDFIP1, DUSP5, CASKIN2, MYADM, SBK1, DUSP8P2, B4GALNT4, HNF1B, UBALD1, MESTP3, MTND2P5, OSR2, CCN4, UBE2R2
